# mucopolysaccharidosis III

Organism: Mus musculus
Source: Rat Genome Database disease ontology annotations
Evidence codes: IAGP association of genotype and phenotype; IMP mutant phenotype; ISO sequence orthology

A mucopolysaccharidosis characterized by a deficiency of the lysosomal enzyme resulting in incomplete breakdown of the heparan sulfate sugar chain.

Genes annotated directly (6):
- Ids (iduronate 2-sulfatase): ISO from ClinVar PMID:25741868
- Coasy (Coenzyme A synthase): susceptibility, ISO PMID:11153910
- Gns (glucosamine (N-acetyl)-6-sulfatase): IAGP from MouseDO; ISO from ClinVar PMID:12573255; ISO PMID:12573255; 1 more
- Hgsnat (heparan-alpha-glucosaminide N-acetyltransferase): ISO from CTD; ISO from ClinVar PMID:16199547
- Sgsh (N-sulfoglucosamine sulfohydrolase (sulfamidase)): IAGP from MouseDO; ISO from CTD; ISO from ClinVar PMID:10521831; 1 more
- Naglu (alpha-N-acetylglucosaminidase (Sanfilippo disease IIIB)): IAGP from MouseDO; IMP PMID:10588735; ISO from CTD; 4 more

Further genes annotated to more specific terms (2):
Mok, Pak3

Identifier: DOID:12801
Synonyms: acetyl CoA:alpha glucosaminide N-acetyltransferase deficiency; heparan sulfate sulfatase deficiency; Mucopolysaccharidosis 3; mucopolysaccharidosis, MPS-III; N-acetyl-alpha-D-glucosaminidase deficiencies; N Acetyl alpha D Glucosaminidase Deficiency
Parent terms: is a mucopolysaccharidosis
Child terms with annotated genes: mucopolysaccharidosis type IIIC (1); mucopolysaccharidosis type IIIB (2); mucopolysaccharidosis type IIIA (2); mucopolysaccharidosis type IIID (2)
